Phenotype: absent corpus callosum
Species: Mus musculus
Database: Mouse Genome Informatics, Mammalian Phenotype annotations of single-gene genotypes
Description: absence of the commissural plate interconnecting the cortical hemispheres of the brain
Identifier: MP:0002196
Synonyms: absence of corpus callosum; acallosal; agenesis of corpus callosum; corpus callosum absent; corpus callosum agenesis
Parent terms: is a abnormal corpus callosum morphology

Genes whose perturbation gives this phenotype (36):
- ac (absent corpus callosum): ac/ac
- Akt3 (Akt serine/threonine kinase 3): Akt3<Nmf350>/Akt3<Nmf350> PMID:21159799
- App (amyloid beta precursor protein): App<tm2Cwe>/App<tm2Cwe> PMID:10200318; App<tm1Cwe>/App<tm1Cwe> PMID:8001115; App<tm1Cwe>/App<tm1Cwe> PMID:10200318
- Arhgap35 (Rho GTPase activating protein 35): Arhgap35<tm1Jset>/Arhgap35<tm1Jset> PMID:11044403
- Atr (ataxia telangiectasia and Rad3 related): Atr<tm1Ofc>/Atr<tm1Ofc> PMID:19620979
- Bhlhe22 (basic helix-loop-helix family, member e22): Bhlhe22<tm1Meg>/Bhlhe22<tm1Meg> PMID:22284184
- Cables1 (CDK5 and Abl enzyme substrate 1): Cables1<Tg(CAG-rtTA,CAG-tTS)138Utr>/Cables1<Tg(CAG-rtTA,CAG-tTS)138Utr> PMID:20967545; Cables1<Tg(CAG-rtTA,CAG-tTS)138Utr>/Cables1<+> PMID:20967545
- Casp9 (caspase 9): Casp9<tm1Mak>/Casp9<tm1Mak> PMID:9708736
- Dcc (DCC netrin 1 receptor): Dcc<tm1Wbg>/Dcc<tm1Wbg> PMID:9126737; Dcc<kanga>/Dcc<kanga> PMID:12451134; Dcc<kanga>/Dcc<tm1Wbg> PMID:12451134; 1 more
- Dclk1 (doublecortin-like kinase 1): Dclk1<tm1.1Jgg>/Dclk1<tm1.1Jgg> PMID:16387639
- Dfb: Dfb/Dfb<+>
- Draxin (dorsal inhibitory axon guidance protein): Draxin<tm1Htnk>/Draxin<tm1Htnk> PMID:19150847; Draxin<tm1Htnk>/Draxin<+> PMID:19150847
- Efnb1 (ephrin B1): Efnb1<tm1.1Sor>/Efnb1<tm1.1Sor> PMID:19515977; Efnb1<tm3.2Sor>/Y PMID:19515977; Efnb1<tm3.2Sor>/Efnb1<+> PMID:19515977; 5 more
- Eml1 (echinoderm microtubule associated protein like 1): Eml1<tm1.2Ics>/Eml1<tm1.2Ics> PMID:31173351
- Emx1 (empty spiracles homeobox 1): Emx1<tm1Jlr>/Emx1<tm1Jlr> PMID:8812118; Emx1<tm1(cre)Yql>/Emx1<tm1(cre)Yql> PMID:11027526
- Enah (ENAH actin regulator): Enah<tm1Fbg>/Enah<tm1Fbg> PMID:10069337
- Fezf2 (Fez family zinc finger 2): Fezf2<tm1Skm>/Fezf2<tm1Skm> PMID:16284245
- Foxc1 (forkhead box C1): Foxc1<hith>/Foxc1<hith> PMID:17715063
- Gli3 (GLI-Kruppel family member GLI3): Gli3<Pdn>/Gli3<Pdn> PMID:2323034
- Hesx1 (homeobox gene expressed in ES cells): Hesx1<tm1Icar>/Hesx1<tm1Icar> PMID:9620767
- hy1 (hydrocephalus 1): hy1/hy1
- Itpr3 (inositol 1,4,5-triphosphate receptor 3): Itpr3<tf>/Itpr3<tf> PMID:25879444
- Kdm4b (lysine (K)-specific demethylase 4B): Kdm4b<tm1a(EUCOMM)Wtsi>/Kdm4b<+> PMID:33232677
- Lrp2 (low density lipoprotein receptor-related protein 2): Lrp2<tm1Her>/Lrp2<tm1Her> PMID:8710893
- Map1b (microtubule-associated protein 1B): Map1b<tm1Prop>/Map1b<tm1Prop> PMID:11121433
- Marcksl1 (MARCKS-like 1): Marcksl1<tm1Stl>/Marcksl1<tm1Stl> PMID:8700893; Marcksl1<tm1Stl>/Marcksl1<+> PMID:8700893
- Nfia (nuclear factor I/A): Nfia<tm1Rmg>/Nfia<tm1Rmg> PMID:10518556
- Nfib (nuclear factor I/B): Nfib<tm1Rmg>/Nfib<tm1Rmg> PMID:15632069
- Nipbl (NIPBL cohesin loading factor): Nipbl<Gt(RRS564)Byg>/Nipbl<+> PMID:19763162
- Ntn1 (netrin 1): Ntn1<Gt(ST629)Byg>/Ntn1<Gt(ST629)Byg> PMID:8978605
- Prdm8 (PR domain containing 8): Prdm8<tm1Mci>/Prdm8<tm1Mci> PMID:22284184
- Rpgrip1l (Rpgrip1-like): Rpgrip1l<tm1Urt>/Rpgrip1l<tm1Urt> PMID:17558409
- Tubb2b (tubulin, beta 2B class IIB): Tubb2b<brdp>/Tubb2b<brdp> PMID:23727838
- Tubb3 (tubulin, beta 3 class III): Tubb3<tm1.1Ece>/Tubb3<tm1.1Ece> PMID:20074521
- Vax1 (ventral anterior homeobox 1): Vax1<tm1Grl>/Vax1<tm1Grl> PMID:10601035
- Zfp423 (zinc finger protein 423): Zfp423<nur12>/Zfp423<nur12> PMID:17151198
